Organism: Candidozyma auris
Source: Gene Ontology annotations
Aspect: biological process
Evidence codes: IEA electronic annotation

Genes annotated directly (1):
- B9J08_002554: acts upstream of or within, IEA

GO term: diadenosine hexaphosphate catabolic process
The chemical reactions and pathways resulting in the breakdown of diadenosine hexaphosphate.
Identifier: GO:1901909
Synonyms: diadenosine hexaphosphate catabolism; diadenosyl hexaphosphate breakdown; diadenosyl hexaphosphate catabolic process; diadenosyl hexaphosphate catabolism; diadenosyl hexaphosphate degradation
Parent terms: is a diadenosine polyphosphate catabolic process
